Curated Gene Ontology annotations of one organism
Evidence codes: ISS sequence or structural similarity

G protein-coupled opsin signaling pathway (biological process, GO:0016056)
- rho (Rhodopsin): involved in, ISS

absorption of visible light (biological process, GO:0016038)
- rho: involved in, ISS

bile acid and bile salt transport (biological process, GO:0015721)
- slc51a (Organic solute transporter subunit alpha): involved in, ISS
- slc51b (Organic solute transporter subunit beta): involved in, ISS

transducin-mediated opsin signaling pathway (biological process, GO:0141190)
- rho: involved in, ISS

11-cis retinal binding (molecular function, GO:0005502)
- rho: enables, ISS

G protein-coupled photoreceptor activity (molecular function, GO:0008020)
- rho: enables, ISS

bile acid transmembrane transporter activity (molecular function, GO:0015125)
- slc51b: contributes to, ISS

protein heterodimerization activity (molecular function, GO:0046982)
- slc51a: enables, ISS
- slc51b: enables, ISS

protein homodimerization activity (molecular function, GO:0042803)
- slc51a: enables, ISS

cytoskeleton (cellular component, GO:0005856)
- ACTB (Beta actin): located in, ISS

dense body (cellular component, GO:0097433)
- ACTB: located in, ISS

endoplasmic reticulum membrane (cellular component, GO:0005789)
- slc51a: located in, ISS

focal adhesion (cellular component, GO:0005925)
- ACTB: located in, ISS

membrane (cellular component, GO:0016020)
- slc51a: located in, ISS
- rho: located in, ISS
- slc51b: located in, ISS

photoreceptor disc membrane (cellular component, GO:0097381)
- rho: located in, ISS

plasma membrane (cellular component, GO:0005886)
- slc51a: located in, ISS
- rho: located in, ISS
- ACTB: located in, ISS
- slc51b: located in, ISS

protein-containing complex (cellular component, GO:0032991)
- slc51a: part of, ISS
- slc51b: part of, ISS

Organism: Leucoraja erinaceus
